Organism: Mus musculus
Source: Mouse Genome Informatics, Mammalian Phenotype annotations of single-gene genotypes

Genes whose perturbation gives this phenotype (5):
- Ptger2 (prostaglandin E receptor 2 (subtype EP2)): Ptger2<tm1Sna>/Ptger2<tm1Sna> PMID:10468638
- Bmpr1b (bone morphogenetic protein receptor, type 1B): Bmpr1b<tm1Kml>/Bmpr1b<tm1Kml> PMID:11416163
- Ptx3 (pentraxin related gene): Ptx3<tm1Zuk>/Ptx3<tm1Zuk> PMID:12040004; Ptx3<tm1Mant>/Ptx3<tm1Mant> PMID:14998931
- Tnfaip6 (tumor necrosis factor alpha induced protein 6): Tnfaip6<tm1Cful>/Tnfaip6<tm1Cful> PMID:12668637
- Ambp (alpha 1 microglobulin/bikunin precursor): Ambp<tm1Kkm>/Ambp<tm1Kkm> PMID:11145954

Phenotype: absent cumulus expansion
complete inability of the cumulus cells to secrete an extensive extracellular matrix required for successful fertilization
Identifier: MP:0009374
Synonyms: absent ovarian cumulus growth; failure of cumulus expansion
Parent terms: is a abnormal cumulus expansion
